regulation of kinase activity (GO:0043549)
Caenorhabditis elegans, WormEnrichr library GO Biological Process GeneRIF

Set type: genes linked to the term through PubMed papers that mention both

Genes (33):
dapk-1 hlh-30 mbk-1 gld-2 cdc-42 kin-10 skn-1 gsp-2 csr-1 lgl-1 grk-2 elli-1 dop-3 pkc-2 nca-2 glr-1 par-1 pinn-1 daf-16 gsp-1 cmk-1 dpl-1 hsp-60 hpk-1 hsf-1
mrck-1 lin-45 gsk-3 ksr-1 daf-2 ire-1 sydn-1 pmk-3
